PMC10361959-41419 2023 5985 MOESM1 ESM.pdf-1319-FOXJ2 FOXJ2
Homo sapiens, Enrichr library Rummagene transcription factors

Study: PMC10361959
Set type: gene sets mined from supplementary tables of open-access papers
Resource: https://rummagene.com/

Genes (12):
AICDA, SSPN, CLEC1A, CLEC2D, DDX47, PPFIBP1, OLR1, CLEC4A, GABARAPL1, SLC4A8, PTPRO, GABARAPL3
